joint
Danio rerio, ZFIN single-gene phenotypes, by affected structure or process

Anatomical cluster which consists of two or more adjacent bones or cartilages, which may be interconnected by various types of tissue.

Identifier: ZFA:0001596
Synonyms: joints
Parent terms: is a anatomical cluster; part of skeletal system
Child terms with annotated genes: synovial joint (8); cartilaginous joint (2); fibrous joint (2); ceratohyal-branchiostegal ray joint (4); interhyal-epihyal joint (4); inter-ventral hypohyal joint (1); ceratohyal-interhyal joint (3); interhyal-hyosymplectic joint (2); Meckel's cartilage-palatoquadrate cartilage joint (5)
Aspect: zebrafish anatomy

Genes whose perturbation gives this phenotype (2):
- barx1 (BARX homeobox 1): (mislocalised) barx1<fh330/fh330> ZDB-PUB-130703-13; (mislocalised) barx1<fh331/fh331> ZDB-PUB-130703-13
- wnt16 (wingless-type MMTV integration site family, member 16): (cell population proliferation decreased occurrence) rk8Tg; sq9Tg + MO1-wnt16 ZDB-PUB-170708-7; (cell migration decreased occurrence) rk8Tg; sq9Tg + MO1-wnt16 ZDB-PUB-170708-7

Further genes annotated to more specific terms (21):
- col11a2 (collagen, type XI, alpha 2)
- cyp26b1 (cytochrome P450 family 26 subfamily B member 1)
- dlx5a (distal-less homeobox 5a)
- edn1 (endothelin 1)
- fgf20a (fibroblast growth factor 20a)
- fgf8a (fibroblast growth factor 8a)
- frk (fyn related Src family tyrosine kinase)
- fsta (follistatin a)
- furina (furin, paired basic amino acid cleaving enzyme a)
- furinb (furin, paired basic amino acid cleaving enzyme b)
- gon4lb (gon-4 like b)
- gpc4 (glypican 4)
- hspg2 (heparan sulfate proteoglycan 2)
- irx7 (iroquois homeobox 7)
- mef2ca (myocyte enhancer factor 2ca)
- nkx3-2 (NK3 homeobox 2)
- plcb3 (phospholipase C, beta 3 (phosphatidylinositol-specific))
- sp7 (Sp7 transcription factor)
- wls (Wnt ligand secretion mediator)
- wnt5b (wingless-type MMTV integration site family, member 5b)
- wnt9a (wingless-type MMTV integration site family, member 9A)
